# minus-end directed microtubule sliding

Organism: Nakaseomyces glabratus CBS 138
Source: Gene Ontology annotations
Aspect: biological process
Evidence codes: IDA direct assay; IEA electronic annotation; IPI physical interaction

The movement of one microtubule along another microtubule, where the motion is directed towards the minus ends of the microtubules.

Genes annotated directly (2):
- VIK1 (Vik1p): acts upstream of or within, IPI with CGD:CAL0128117 PMID:23043140
- KAR3 (Kar3p): acts upstream of or within, IDA PMID:23043140; IEA

Identifier: GO:0031534
Parent terms: is a microtubule sliding
